TMEM14A (Homo sapiens): relations recorded in curated interaction databases

TMEM14A interacts with AQP6 (IntAct/BioGRID) [PMID 32296183]; CLN8 (BioGRID) [PMID 23142642]; CPLX4 (IntAct/BioGRID) [PMID 32296183]; CREB3 (IntAct/BioGRID) [PMID 21516116]; CREB3L1 (IntAct/BioGRID) [PMID 32296183]; CXCR3 (IntAct/BioGRID) [PMID 32296183]; ELAVL1 (BioGRID) [PMID 19322201]; ERBB3 (IntAct/BioGRID) [PMID 31980649]; ERBB4 (IntAct/BioGRID) [PMID 31980649]; ERGIC3 (IntAct/BioGRID) [PMID 32296183]; ERMAP (IntAct/BioGRID) [PMID 32296183]; IER3IP1 (IntAct/BioGRID) [PMID 32296183]; KCNK5 (IntAct/BioGRID) [PMID 32296183]; LMNA (BioGRID) [PMID 24623722]; LRCH1 (IntAct/BioGRID) [PMID 32296183]; LXN (IntAct/BioGRID) [PMID 25416956]; MMGT1 (IntAct/BioGRID) [PMID 32296183]; MTNR1A (IntAct/BioGRID) [PMID 26514267]; MTNR1B (IntAct/BioGRID) [PMID 26514267]; MUC1 (IntAct/BioGRID) [PMID 32296183]; NEMP1 (IntAct/BioGRID) [PMID 32296183]; PDZK1IP1 (IntAct/BioGRID) [PMID 32296183]; RNF123 (BioGRID) [PMID 29676528]; SCN3B (IntAct/BioGRID) [PMID 32296183]; SERINC2 (BioGRID) [PMID 32296183].
TMEM14A interacts with SLC10A6 (IntAct/BioGRID) [PMID 32296183]; SLC18A1 (IntAct/BioGRID) [PMID 32296183]; SLC19A3 (IntAct/BioGRID) [PMID 32296183]; SLC7A1 (IntAct/BioGRID) [PMID 32296183]; SRPK2 (IntAct) [PMID 23602568]; SSMEM1 (IntAct/BioGRID) [PMID 32296183]; TMEM14B (IntAct/BioGRID) [PMID 32296183]; TMEM179B (IntAct/BioGRID) [PMID 32296183]; TMEM31 (BioGRID) [PMID 32296183]; TMEM51 (IntAct/BioGRID) [PMID 32296183]; TMEM80 (IntAct/BioGRID) [PMID 32296183]; TMEM86B (IntAct/BioGRID) [PMID 32296183]; USP18 (IntAct/BioGRID) [PMID 21516116]; WLS (IntAct) [PMID 28734904, 31286866].